GO term: neurotransmitter receptor transport, endosome to plasma membrane
Species: Gallus gallus
Database: Gene Ontology annotations
Description: The directed movement of neurotransmitter receptor from the endosome to the plasma membrane in transport vesicles.
Identifier: GO:0099639
Parent terms: is a neurotransmitter receptor transport to plasma membrane; is a endosome to plasma membrane protein transport
Child terms with annotated genes: neurotransmitter receptor transport, endosome to postsynaptic membrane (7)
Aspect: biological process
Evidence codes: IEA electronic annotation

Genes annotated directly (1):
- VPS35 (VPS35 retromer complex component): involved in, IEA

Further genes annotated to more specific terms (6):
GRIP1 GRIP2 LRRC7 NSG1 RAB11A SCRIB
